# Ubiquinone and other terpenoid-quinone biosynthesis

Organism: Gallus gallus
Source: miEAA, KEGG mature

microRNAs (1):
gga-miR-1690-5p
